Organism: Mus musculus
Source: MSigDB 2026.2.Mm, tumour phenotype ontology

Members (11):
- Lig4 (ligase IV, DNA, ATP-dependent)
- Cxcr6 (C-X-C motif chemokine receptor 6)
- Msh2 (mutS homolog 2)
- Ndrg2 (N-myc downstream regulated gene 2)
- Trim37 (tripartite motif-containing 37)
- Bub1 (BUB1, mitotic checkpoint serine/threonine kinase)
- Trp53 (transformation related protein 53)
- Cdkn2a (cyclin dependent kinase inhibitor 2A)
- Smarcb1 (SWI/SNF related BAF chromatin remodeling complex subunit B1)
- Ptch1 (patched 1)
- Rb1 (RB transcriptional corepressor 1)

Gene list: MPT_INCREASED_BRAIN_TUMOR_INCIDENCE
greater than the expected number of abnormal rapidly proliferating cells in the brain, usually in the form of a distinct mass, occurring in a specific population in a given time period
Exact source: MP:0009277
